PMC4636226-pone.0141171.s004.xls-Genes UP mRNA-Unnamed 20
Homo sapiens, Enrichr library Rummagene signatures

Study: PMC4636226
Set type: gene sets mined from supplementary tables of open-access papers
Resource: https://rummagene.com/

Labelled up (309):
SOCS3, TMEM230, IFITM1, SKA2, NDUFS7, H1-2, TMEM250, FBXO6, MIF, DYNLRB1, DYNLL1, SEC11C, MTLN, SIT1, FOS, ACP5, MRPL52, NAPRT, TAPBPL, PSME2, OAS2, COX5A, COX17, ISG20, CYBA,
CHCHD1, PDIA4, SSR3, CD38, MAN1A1, IFIT1B, IFI35, CRELD2, SLC25A11, HELZ2, NDUFB6, TIGIT, NAA38, EAF2, REEP5, SNF8, GGCT, CXXC5, APOBEC3G, OAS1, CD79B, ZCRB1, APOBEC3B, MRPL24, SP140,
HSP90B2P, PRPS2, IFI27L1, CD27, THOC3, DCTPP1, TOMM5, MEA1, PTPRCAP, MRPL51, RIGI, MCTS1, ISOC2, JCHAIN, LAG3, CHST12, CD8B2, ZBP1, TXNDC17, GFER, CSRNP1, TRMT112, ANAPC11, COA3, RNF181,
BMI1, CCT5, SFT2D1, MCM4, MX1, STAT1, SOCS2, IMMP1L, LSM10, GBP1, SEM1, OASL, PMVK, ATP5MK, CKS2, CDK4, IFI44L, BEX3, SPCS2, NDUFS6, UCP2, SLAMF7, HDHD2, ENY2, DCPS,
PARP9, TRIM69, CMSS1, IFI44, ITM2C, CCDC85B, TXNDC5, IFIT1, LY6E, WARS1, IDH2, COX6A1, NIT2, TRIM14, RAB10, FARSA, UQCC2, CKS1B, GZMA, FABP5P3, STRADB, STT3A, IFITM3, GLRX, DTX3L,
HLA-DRB3, MRPL14, MZT2B, SLC25A20, CNPY2, CHMP5, CBR1, CTSC, PRDX4, PSENEN, WASHC3, ITM2A, EPSTI1, NABP2, NME1, APOBEC3D, AK2, DRAP1, NDUFA7, ADA, CD74, ATP6V1D, PHPT1, VKORC1, DAD1,
PRELID1, NKG7, MYCBP, HBE1, TMEM258, ERGIC2, MRPS34, HERC6, RGS19, TBCA, NDUFB3, MPG, CMPK2, GBP3, PDIA6, LAP3, MRPL12, PYCARD, NEDD8, IFI27L2, MZT2A, UBE2S, HM13, CDK2AP2, DNPH1,
MICOS10, PTTG1, RSAD2, CCDC32, DPY30, BCL2L12, LMAN2, RGS1, PSMB10, ICAM2, NOP10, GPR171, PTGER2, TRAPPC5, APOBEC3H, PTTG2, BOLA3, MT1X, TXNRD2, YIF1B, CASP1, CTSW, EXOSC5, SELENOH, MRPS18C,
MRPL23, IGLL5, TMEM35B, IFITM2, TYMP, USP41P, MT2A, PMAIP1, PHB1, UBE2L6, PSMA7, RHOB, COA4, HLA-DRB5, APOBEC3F, PLSCR1, NPDC1, COA6, EBPL, ACADM, IL2RG, CAPG, FKBP11, SH2D1A, NUDT1,
HSP90B1, TXNDC15, MX2, MYDGF, IGLL1, TCL1A, PSMA5, COPB2, RRM2, GALM, SPATS2L, IRF7, SAMD9L, RNASEH2C, GIMAP1, ROMO1, IFI27, PPIB, YIF1A, ENO3, PLPP5, ALOX5AP, RNASEH2B, PTTG3P, TNFSF10,
COX16, SDF2L1, CLPTM1L, CREB3, CD8B, ORMDL2, DACT1, EIF2AK2, TUBA1B, LPAR6, LGALS9C, LGALS9B, NT5C3A, LAMP3, H2BC13, NUDT2, SP140L, MRPS11, NHP2, OAS3, ECH1, PDLIM1, TMEM208, DDX60, GZMK,
HLA-DRB4, TRADD, SHISA5, ISG15, MLEC, GBP2, H2AX, MTHFD1, SEC61B, ZNHIT1, LAMTOR2, COMMD3-BMI1, LMAN1, CYB561A3, BST2, POLR2L, CMC1, USP18, JPT1, ACTR3, ATP5MF, ADTRP, CISH, LGALS3BP, FKBP2,
FABP5, MZB1, USO1, PRDX5, IFIT3, HLA-DRB1, ATP5PF, LGALS9, NDUFAF3
